# Human adenovirus 18 fiber protein (gene: L5)

Organism: Homo sapiens
Source: Enrichr library Virus-Host PPI P-HIPSTer 2020
Set type: human proteins that interact, or are predicted to interact, with a virus or viral protein
Resource: http://phipster.org/

Genes (28):
- APP (amyloid beta precursor protein)
- BCAN (brevican)
- BTNL10P (butyrophilin like 10, pseudogene)
- BTNL2 (butyrophilin like 2)
- BTNL8 (butyrophilin like 8)
- BTNL9 (butyrophilin like 9)
- CLMP (CXADR like cell adhesion molecule)
- CXADR (CXADR cell adhesion molecule)
- ERMAP (erythroblast membrane associated protein (Scianna blood group))
- GRB2 (growth factor receptor bound protein 2)
- HAPLN4 (hyaluronan and proteoglycan link protein 4)
- HAVCR2 (hepatitis A virus cellular receptor 2)
- HEPACAM (hepatic and glial cell adhesion molecule)
- ICOSLG (inducible T cell costimulator ligand)
- NECTIN1 (nectin cell adhesion molecule 1)
- NECTIN3 (nectin cell adhesion molecule 3)
- NECTIN4 (nectin cell adhesion molecule 4)
- RB1 (RB transcriptional corepressor 1)
- RBL1 (RB transcriptional corepressor like 1)
- RBL2 (RB transcriptional corepressor like 2)
- SRC (SRC proto-oncogene, non-receptor tyrosine kinase)
- STAT1 (signal transducer and activator of transcription 1)
- STAT3 (signal transducer and activator of transcription 3)
- TIGIT (T cell immunoreceptor with Ig and ITIM domains)
- VCAM1 (vascular cell adhesion molecule 1)
- VSIG4 (V-set and immunoglobulin domain containing 4)
- VSIG8 (V-set and immunoglobulin domain containing 8)
- VTCN1 (V-set domain containing T cell activation inhibitor 1)
